GO term: regulation of RNA metabolic process
Species: Xenopus laevis
Database: Gene Ontology annotations
Description: Any process that modulates the frequency, rate or extent of the chemical reactions and pathways involving RNA.
Identifier: GO:0051252
Synonyms: regulation of RNA metabolism
Parent terms: is a regulation of nucleobase-containing compound metabolic process; is a regulation of macromolecule metabolic process
Regulates: regulates RNA metabolic process
Child terms with annotated genes: regulation of mitochondrial RNA catabolic process (1); regulation of RNA stability (73); negative regulation of RNA metabolic process (319); positive regulation of RNA metabolic process (402); regulation of mRNA metabolic process (104); regulation of tRNA metabolic process (1); regulation of rRNA processing (1); regulation of miRNA metabolic process (3); regulation of RNA biosynthetic process (1623)
Aspect: biological process
Further genes annotated only to more specific terms: 1726
Evidence codes: IEA electronic annotation

Genes annotated directly (1):
- rbm39.L (RNA binding motif protein 39 L homeolog): acts upstream of or within, IEA
